# endometrial carcinoma

Organism: Homo sapiens
Source: Harmonizome dataset DISEASES Text-mining Gene-Disease Association Evidence Scores
Set type: disease
Association: gene-disease associations from automated text-mining of biomedical literature
Measurement: association by text-mining

A endometrial cancer that is located_in the tissue lining the uterus. (Human Disease Ontology, DOID_2871)

Genes (378):
PGR, ESR1, PTEN, TP53, MLH1, ERBB2, KRAS, MSH2, ARID1A, HRAS, NRAS, CDKN2A, ESR2, HSD17B1P1, MSH6, CDH1, PIK3CA, EPM2A, PCNA, KRT7, CCND1, MMP26, ESRRA, THEMIS2, CTNNB1,
AKT1, TNS1, RABAC1, GNRH2, PMS2, MMP2, MKI67, HSD17B2, PAEP, KRT20, SLC39A10, ETV5, WT1, EGFR, ESRRG, PPP2R1A, BCL2, CAPS, CALB2, MMP7, LNPEP, MTOR, RB1, FGFR2, GPER1,
BAX, HSD17B1, PMS1, PTGS2, PLOD2, POGLUT1, HIF1A, INHA, MMP9, CDC42SE2, FGF2, EBAG9, SHBG, MSH3, SYP, BRCA1, REEP5, GNRH1, CTSD, EIF3A, NUP54, NYNRIN, VEGFA, MIB1, BUB1,
SNHG29, RASSF1, AFP, STOML2, SULT1E1, TNC, CDC42SE1, TGFB1, PAX8, TMCC2, IDH3G, CDKN1A, IDH3A, TRIM25, HOXA10, TIMP2, POLE, CD34, UBA52, IDH3B, CD86, RASA4, KLF9, TIMP1, LTF,
VPS11, SKP2, IGF1, VIM, ENG, PAX2, TCEAL7, PHF5A, TGFBR2, KRT5, BIRC5, STS, WFDC2, GAL3ST1, KDR, MAP3K8, CD44, HSD17B6, FZD5, SLC2A1, TRIM27, RAB11FIP1, L1CAM, CDX2, ESRRB,
SFRP4, ALPP, ENO2, CDK2, ERAP1, SYDE1, KLF5, CDH2, IGF2BP3, TRO, EIF2AK3, EMP2, IGF1R, PROK1, BRCA2, ALPG, DENND1A, ALPL, CDKN1B, SCGB1A1, SLC22A17, TFF3, TROAP, CDH13, FBXW7,
ENDOU, ARTN, PLD1, C19orf33, ILF3, SGO1, ACP3, LEF1, HOXA11, DDX1, LAPTM4B, TOX4, C1D, PLAU, FOS, ERVFRD-1, ZNF675, INS, IPO13, NCAM1, CASP5, DACT2, TYMP, B3GAT1, RPS8,
SFN, SLC22A16, EPHA2, ITPKB, MIR15B, CCNG1, CREG1, RNASEH2A, PPP1R13B, PTGER1, WNT7A, HEATR6, CASP3, STOM, UBA3, VEGFC, IL11, PPME1, GSTP1, FNTA, SDC1, RRM2, CRY2, CASP8, PEBP4,
CSF1, PSMD10, FSCN1, F8, EZH2, OR2AG1, AKT2, AR, ZEB1, PPL, NLRP12, CALD1, RBL2, DYNC1I2, MDM2, JPH4, PRB2, EPHA1, TIMP3, PPP2R5C, IGF2, RAD51C, ETS1, TSG101, FSCN3,
CIB2, FGGY, MUC5B, CLDN7, SLC2A8, CRY1, HDAC9, CSF1R, SMUG1, CLDN4, CDK4, TERT, GNRHR, ITIH4, FSCN2, STAT3, CYP1A1, RBP1, CCNB1, RUNX1, NKX2-1, HNF4A, RNF183, TRIO, HS3ST2,
TPGS2, AURKB, CRHR2, TGFB3, SERPINA6, CD68, FLT1, NUP88, FGF3, KCNH6, CAPG, TNFSF10, TCERG1, EFNA1, MMP11, NDC80, IDO1, MDK, HMGA2, KLK4, DNMT1, CXCR2, MMP1, HBA1, BRDT,
FAM3B, PLG, GGT2P, KLK3, ID1, TAP1, CTDSP2, CXCR1, TWIST1, NAPSA, LGALS1, NCOR1, BRD7, MIR181C, HBA2, BCL2L1, CRHR1, AGTR1, PARP15, CHGA, TM4SF1, CIRBP, FASN, MLPH, SLC2A12,
GLRA1, CDK7, SMARCE1, LRPPRC, ADAM19, MUC6, EPHB4, PGF, OVGP1, AKR1C3, MT1E, ARSH, GET4, ERVW-1, APBA2, ALPI, FTH1, FOLR1, FTL, KRT18, HGF, PTPRC, PDGFRA, MUC1, CDK6,
MET, SLC45A3, FOXP1, NFYA, SPRY4, CD109, HOXD10, PTGER3, PPP1R13L, RAB25, FSTL3, VAMP8, GREB1, VIL1, OLFM4, HLTF, PTGES2, UCN, YWHAZ, PTGFR, TBX2, NEU2, FST, PIWIL1, ODC1,
CD3E, HSD17B4, ADM, PIP, TMEM51, HDAC8, ELF3, HRH3, SLC7A5, FGF7, CCN4, RCAN1, NFAT5, MYCN, TAF8, CEACAM5, AZGP1, THBS2, ADAMTS1, CXADR, FN1, IL1A, GPX3, UPK3A, PPEF1,
HHAT, PRB3, CLEC3B
